# Morphine Dependence

Organism: Homo sapiens
Source: Harmonizome dataset CTD Gene-Disease Associations
Set type: disease
Association: gene-disease associations by manual literature curation
Measurement: association by literature curation

An opiate dependence that involves the continued use of morphine despite despite problems related to use of the substance. (Human Disease Ontology, DOID_2560)

Genes (15):
- OPRM1 (opioid receptor mu 1)
- OPRL1 (opioid related nociceptin receptor 1)
- GRIA1 (glutamate ionotropic receptor AMPA type subunit 1)
- GRIN2A (glutamate ionotropic receptor NMDA type subunit 2A)
- CREB1 (cAMP responsive element binding protein 1)
- NOS1 (nitric oxide synthase 1)
- MMP9 (matrix metallopeptidase 9)
- POMC (proopiomelanocortin)
- OPRK1 (opioid receptor kappa 1)
- PRL (prolactin)
- OPRD1 (opioid receptor delta 1)
- GFAP (glial fibrillary acidic protein)
- MAPK1 (mitogen-activated protein kinase 1)
- NOS2 (nitric oxide synthase 2)
- GRIN2B (glutamate ionotropic receptor NMDA type subunit 2B)

Link: http://ctdbase.org/detail.go?type=disease&acc=MESH:D009021
